Organism: Homo sapiens
Source: Harmonizome dataset PFOCR Pathway Figure Associations 2024
Set type: pathway
Association: protein-pathway associations extracted from figures in published literature
Measurement: association by literature curation

Genes (7):
- RHOA (ras homolog family member A)
- SMAD5 (SMAD family member 5)
- CTNNB1 (catenin beta 1)
- AK3 (adenylate kinase 3)
- SMAD2 (SMAD family member 2)
- RUNX2 (RUNX family transcription factor 2)
- NFATC1 (nuclear factor of activated T cells 1)

Gene list: PMC2677203__F7
Signaling via the TgfB type I receptor Alk5 in heart development (Pathway Figure Optical Character Recognition, )
Study: PMC2677203
Link: https://pfocr.wikipathways.org/figures/PMC2677203__F7.html
